Organism: Homo sapiens
Source: Harmonizome dataset ENCODE Transcription Factor Targets (part 1 of 3)
Set type: transcription factor
Association: target gene-transcription factor associations by binding of transcription factor near transcription start site of gene
Measurement: transcription factor DNA-binding by ChIP-seq

Genes (8171):
AAAS, AACS, AAGAB, AAK1, AAMDC, AAMP, AAR2, AARS1, AARS2, AARSD1, AASDH, AASDHPPT, AATF, ABCA5, ABCB6, ABCB7, ABCB8, ABCC1, ABCC10, ABCC5, ABCD1, ABCD3, ABCD4, ABCE1, ABCF1,
ABCF2, ABCF3, ABHD10, ABHD12, ABHD13, ABHD15, ABHD16A, ABHD17A, ABHD17B, ABHD2, ABHD4, ABHD5, ABHD8, ABI1, ABI2, ABI3, ABL1, ABL2, ABLIM2, ABRACL, ABRAXAS1, ABRAXAS2, ABT1, ABTB1, ABTB3,
ACAA1, ACAA2, ACACA, ACAD10, ACAD11, ACAD8, ACAD9, ACADL, ACADM, ACADS, ACADSB, ACADVL, ACAP2, ACAT2, ACBD3, ACBD4, ACBD5, ACBD6, ACIN1, ACKR2, ACKR3, ACLY, ACO1, ACO2, ACOT13,
ACOT7, ACOT8, ACOX1, ACOX3, ACP1, ACP2, ACP6, ACSF3, ACSL3, ACSL5, ACTB, ACTG1, ACTL6A, ACTMAP, ACTN1, ACTN3, ACTN4, ACTR10, ACTR1A, ACTR2, ACTR3, ACTR5, ACTR6, ACTR8, ACVR2A,
ACY1, ADAM10, ADAM17, ADAM9, ADAMTS10, ADAMTS13, ADAMTS6, ADAP1, ADARB1, ADAT1, ADAT2, ADAT3, ADCK1, ADCK2, ADCY9, ADD1, ADGRF3, ADH5, ADHFE1, ADIPOR1, ADK, ADM, ADNP, ADO, ADPGK,
ADPRH, ADPRM, ADPRS, ADRM1, ADSL, ADSS1, ADSS2, AEBP2, AFF1, AFF4, AFG1L, AFG2A, AFG2B, AFG3L1P, AFG3L2, AFMID, AFTPH, AGA, AGBL3, AGBL5, AGFG1, AGGF1, AGK, AGO1, AGO3,
AGPAT1, AGPAT4, AGPAT5, AGPS, AGTPBP1, AHCTF1, AHCY, AHCYL1, AHCYL2, AHDC1, AHI1, AHNAK, AHR, AHSA1, AHSA2P, AIDA, AIM2, AIMP1, AIMP2, AIP, AIRIM, AK2, AK4, AK5, AK8,
AKAP1, AKAP10, AKAP13, AKAP8, AKAP8L, AKIRIN2, AKNA, AKR1A1, AKR1B1, AKR1B10, AKR7A2, AKT1S1, AKT2, AKTIP, ALAS1, ALDH16A1, ALDH2, ALDH3A2, ALDH6A1, ALDH7A1, ALDH9A1, ALDOA, ALG1, ALG10B, ALG11,
ALG12, ALG14, ALG3, ALG5, ALG6, ALG8, ALG9, ALKBH1, ALKBH2, ALKBH3, ALKBH5, ALKBH6, ALKBH7, ALKBH8, ALMS1, ALOXE3, ALPL, ALYREF, AMACR, AMBRA1, AMD1, AMD1P2, AMDHD1, AMFR, AMIGO2,
AMMECR1L, AMN1, AMPD2, AMZ2, ANAPC1, ANAPC10, ANAPC11, ANAPC13, ANAPC15, ANAPC16, ANAPC2, ANAPC4, ANAPC5, ANAPC7, ANG, ANGPTL4, ANGPTL6, ANK3, ANKFY1, ANKHD1, ANKIB1, ANKK1, ANKLE1, ANKLE2, ANKMY2,
ANKRA2, ANKRD10, ANKRD11, ANKRD13A, ANKRD13B, ANKRD13C, ANKRD16, ANKRD17, ANKRD24, ANKRD26, ANKRD28, ANKRD30BL, ANKRD33B, ANKRD34A, ANKRD37, ANKRD39, ANKRD40, ANKRD42, ANKRD49, ANKRD52, ANKRD54, ANKS1A, ANKS3, ANKZF1, ANLN,
ANO6, ANP32A, ANP32B, ANP32E, ANTKMT, ANTXR2, ANXA1, ANXA11, ANXA2, ANXA4, AP1AR, AP1G1, AP1G2, AP1M1, AP1S2, AP1S3, AP2A1, AP2B1, AP2M1, AP2S1, AP3B1, AP3D1, AP3M1, AP3S1, AP3S2,
AP4B1, AP4E1, AP4M1, AP4S1, AP5B1, AP5M1, AP5S1, AP5Z1, APAF1, APBA3, APBB1IP, APBB3, APC, APEH, APEX1, APEX2, APH1A, API5, APLF, APLP1, APLP2, APMAP, APOBR, APOLD1, APOM,
APOO, APOOL, APP, APPBP2, APPL1, APPL2, APRT, APTX, AQR, ARAF, ARAP1, ARB2A, ARCN1, AREL1, ARF1, ARF3, ARF4, ARF5, ARF6, ARFGAP1, ARFGAP2, ARFGEF1, ARFGEF2, ARFIP1, ARFIP2,
ARFRP1, ARGLU1, ARHGAP1, ARHGAP11A, ARHGAP12, ARHGAP17, ARHGAP19, ARHGAP21, ARHGAP24, ARHGAP26, ARHGAP35, ARHGAP39, ARHGAP4, ARHGDIA, ARHGDIB, ARHGDIG, ARHGEF1, ARHGEF11, ARHGEF12, ARHGEF28, ARHGEF4, ARID1A, ARID1B, ARID2, ARID3A,
ARID3B, ARID4A, ARID4B, ARID5A, ARIH1, ARIH2, ARIH2OS, ARK2N, ARL1, ARL10, ARL13B, ARL14EP, ARL15, ARL16, ARL2, ARL4A, ARL4C, ARL5A, ARL5B, ARL6IP1, ARL6IP4, ARL6IP6, ARL8A, ARL8B, ARMC1,
ARMC10, ARMC5, ARMC6, ARMC7, ARMC8, ARMC9, ARMCX3, ARMCX5, ARMH3, ARPC1A, ARPC1B, ARPC2, ARPC3, ARPC4, ARPC4-TTLL3, ARPC5, ARPC5L, ARPP19, ARRB2, ARRDC1, ARRDC2, ARRDC3, ARSA, ARSK, ARV1,
AS3MT, ASAH1, ASB13, ASB15, ASB3, ASB6, ASB7, ASCC1, ASCC2, ASCC3, ASCL3, ASCL4, ASF1A, ASF1B, ASH1L, ASH2L, ASNSD1, ASPSCR1, ASS1, ASTL, ASXL1, ASXL2, ATAD1, ATAD2, ATAD2B,
ATAD5, ATAT1, ATE1, ATF1, ATF2, ATF3, ATF4, ATF5, ATF6, ATF6B, ATF7, ATF7IP, ATG101, ATG12, ATG13, ATG14, ATG16L1, ATG16L2, ATG2A, ATG2B, ATG3, ATG4A, ATG4B, ATG4D, ATG5,
ATG7, ATG9A, ATIC, ATL1, ATL2, ATL3, ATM, ATMIN, ATOX1, ATP10D, ATP11B, ATP11C, ATP13A1, ATP13A2, ATP13A3, ATP1B3, ATP2A2, ATP2A3, ATP2B1, ATP2B4, ATP5F1A, ATP5F1B, ATP5F1C, ATP5F1D, ATP5F1E,
ATP5IF1, ATP5MC1, ATP5MC2, ATP5MC3, ATP5ME, ATP5MF, ATP5MG, ATP5MJ, ATP5MK, ATP5PB, ATP5PD, ATP5PF, ATP5PO, ATP6AP1, ATP6V0A2, ATP6V0B, ATP6V0C, ATP6V0D1, ATP6V0E1, ATP6V1A, ATP6V1C1, ATP6V1D, ATP6V1E1, ATP6V1F, ATP6V1G1,
ATP6V1G2, ATP6V1H, ATP7A, ATP7B, ATP8A1, ATP9B, ATPAF1, ATPAF2, ATPSCKMT, ATR, ATRAID, ATRIP, ATRN, ATXN10, ATXN1L, ATXN2, ATXN2L, ATXN7L1, ATXN7L2, ATXN7L3, ATXN7L3B, AUH, AUP1, AURKA, AURKAIP1,
AURKB, AVEN, AVL9, AXDND1, AXIN1, AZI2, AZIN1, B2M, B3GALNT2, B3GALT4, B3GALT6, B3GAT3, B3GLCT, B3GNT1, B3GNT2, B4GALNT2, B4GALT1, B4GALT3, B4GALT6, B4GALT7, BABAM1, BABAM2, BACC1, BACH1, BAG1,
BAG2, BAG3, BAG4, BAG5, BAG6, BAHD1, BAK1, BANF1, BANK1, BANP, BAP1, BARD1, BATF, BATF3, BAX, BAZ1A, BAZ1B, BAZ2A, BBC3, BBIP1, BBLN, BBS10, BBS2, BBS5, BBS9,
BCAM, BCAP29, BCAP31, BCAR3, BCAS2, BCAS3, BCCIP, BCDIN3D, BCHE, BCKDHA, BCKDK, BCL10, BCL2A1, BCL2L1, BCL2L11, BCL2L12, BCL2L13, BCL3, BCL7A, BCL7B, BCL7C, BCL9, BCLAF1, BCLAF3, BCO2,
BCOR, BCR, BCS1L, BDNF-AS, BDP1, BECN1, BEGAIN, BEND3, BEST4, BET1, BET1L, BFAR, BHLHA15, BHLHE23, BHLHE40, BHLHE41, BICD2, BICDL2, BID, BIN3, BIRC2, BIRC3, BIRC5, BIRC6, BIVM,
BKGD, BLCAP, BLK, BLM, BLMH, BLNK, BLOC1S1, BLOC1S2, BLOC1S3, BLOC1S4, BLOC1S5, BLOC1S6, BLTP1, BLTP2, BLTP3A, BLVRA, BLZF1, BMI1, BMP2K, BMP8A, BMPR1A, BMPR2, BMS1, BNIP1, BNIP2,
BNIP3, BNIP3L, BOD1, BOD1L1, BOLA1, BOLA2, BOLA3, BOP1, BORA, BORCS5, BORCS6, BORCS7, BPGM, BPI, BPNT1, BPNT2, BPTF, BRAP, BRAT1, BRCA1, BRCA2, BRCC3, BRD10, BRD2, BRD3,
BRD4, BRD7, BRD8, BRD9, BRF1, BRF2, BRI3BP, BRIP1, BRIX1, BRK1, BRME1, BRMS1, BRMS1L, BROX, BRPF1, BRPF3, BRWD1, BRWD1-AS1, BRWD3, BSCL2, BSDC1, BSG, BST2, BTAF1, BTBD1,
BTBD19, BTBD2, BTBD7, BTBD8, BTBD9, BTD, BTF3, BTF3L4, BTG1, BTG2, BTG3, BTN1A1, BTRC, BUB1, BUB1B, BUB3, BUD13, BUD23, BUD31, BYSL, BZW1, BZW2, C10orf88, C10orf95, C11ORF48,
C11orf58, C11orf68, C11orf71, C11orf86, C12orf43, C12orf57, C12orf60, C14orf119, C15orf40, C15orf61, C15orf62, C16orf86, C16orf90, C16orf95, C17orf100, C17orf58, C17orf75, C17orf78, C18ORF21, C18orf32, C18orf54, C19orf25, C19orf44, C19orf47, C19orf48P,
C19orf53, C19orf81, C1D, C1GALT1C1, C1orf159, C1orf174, C1orf35, C1orf50, C1orf52, C1orf54, C1orf74, C1QBP, C1QTNF6, C21orf91, C2CD3, C2CD5, C2orf42, C2orf68, C2orf69, C2orf76, C3orf38, C4orf33, C4orf46, C5orf15, C5orf22,
C5orf24, C5orf52, C5orf63, C6orf120, C6orf136, C6orf47, C6orf62, C6orf89, C7orf25, C8G, C8orf33, C8orf44, C8orf44-SGK3, C8orf76, C8orf82, C9orf40, C9orf43, C9orf72, C9orf78, C9orf85, CA11, CA5BP1, CAAP1, CAB39, CAB39L,
CABIN1, CABLES1, CACFD1, CACNA1F, CACNG3, CACTIN, CACUL1, CACYBP, CAD, CADM1, CAGE1, CALCOCO1, CALCRL, CALHM5, CALM1, CALM2, CALM3, CALR, CALR3, CALU, CAMK1D, CAMK2D, CAMK2G, CAMK2N2, CAMKK2,
CAMKMT, CAMLG, CAMTA1, CAND1, CANT1, CANX, CAP1, CAPN10, CAPN5, CAPNS1, CAPRIN1, CAPRIN2, CAPZA1, CAPZB, CARF, CARHSP1, CARNMT1, CARS1, CASC3, CASD1, CASP2, CASP3, CASP8, CASP8AP2, CASP9,
CASTOR2, CATSPER2, CATSPERD, CBARP, CBFA2T2, CBFA2T3, CBFB, CBL, CBLB, CBLL1, CBLN3, CBR3, CBR4, CBX1, CBX2, CBX3, CBX3P2, CBX4, CBX5, CBX6, CBX7, CBX8, CC2D1A, CC2D1B, CCAR1,
CCAR2, CCDC102A, CCDC117, CCDC12, CCDC124, CCDC126, CCDC127, CCDC134, CCDC137, CCDC138, CCDC14, CCDC142, CCDC146, CCDC15, CCDC157, CCDC167, CCDC17, CCDC171, CCDC174, CCDC18, CCDC191, CCDC22, CCDC25, CCDC28A, CCDC28B,
CCDC34, CCDC38, CCDC43, CCDC47, CCDC50, CCDC51, CCDC57, CCDC59, CCDC6, CCDC61, CCDC66, CCDC69, CCDC71, CCDC71L, CCDC77, CCDC85B, CCDC86, CCDC87, CCDC88A, CCDC88B, CCDC88C, CCDC9, CCDC90B, CCDC91, CCDC97,
CCHCR1, CCL1, CCL22, CCL25, CCM2, CCNA2, CCNB1IP1, CCNC, CCND2, CCNDBP1, CCNE1, CCNE2, CCNF, CCNG1, CCNG2, CCNH, CCNI, CCNJ, CCNK, CCNL1, CCNQP1, CCNT1, CCNT2, CCNYL1, CCP110,
CCPG1, CCR1, CCR10, CCR7, CCS, CCSAP, CCT2, CCT3, CCT4, CCT5, CCT6A, CCT6B, CCT7, CCT8, CCZ1, CD151, CD164, CD24, CD28, CD2AP, CD2BP2, CD320, CD40, CD44, CD47,
CD48, CD52, CD53, CD55, CD69, CD70, CD74, CD79A, CD79B, CD81, CD82, CD83, CDADC1, CDAN1, CDC123, CDC14A, CDC16, CDC20, CDC23, CDC25A, CDC25C, CDC26, CDC27, CDC34, CDC37,
CDC37L1, CDC40, CDC42, CDC42BPB, CDC42BPG, CDC42EP4, CDC42SE1, CDC45, CDC50A, CDC5L, CDC6, CDC7, CDC73, CDCA2, CDCA3, CDCA4, CDCA5, CDCA7, CDCA7L, CDCA8, CDH23, CDHR5, CDIN1, CDIP1, CDIPT,
CDK1, CDK10, CDK11B, CDK12, CDK13, CDK14, CDK17, CDK19, CDK2, CDK2AP1, CDK2AP2, CDK4, CDK5, CDK5RAP1, CDK5RAP2, CDK5RAP3, CDK6, CDK7, CDK8, CDK9, CDKAL1, CDKL3, CDKL5, CDKN1A, CDKN1B,
CDKN2AIP, CDKN2C, CDKN3, CDNF, CDR2, CDS2, CDT1, CDV3, CEBPA, CEBPG, CEBPZ, CECR2, CELF1, CELSR2, CEMIP2, CENATAC, CENPA, CENPE, CENPF, CENPH, CENPI, CENPK, CENPL, CENPM, CENPN,
CENPO, CENPP, CENPQ, CENPS, CENPS-CORT, CENPT, CENPU, CENPW, CEP104, CEP120, CEP128, CEP131, CEP152, CEP162, CEP192, CEP20, CEP250, CEP290, CEP295, CEP350, CEP41, CEP44, CEP55, CEP57, CEP57L1,
CEP63, CEP68, CEP72, CEP76, CEP83, CEP85L, CEP89, CEP95, CEP97, CEPT1, CERCAM, CERK, CERS2, CERS5, CERT1, CETN3, CFAP184, CFAP20, CFAP206, CFAP210, CFAP298, CFAP36, CFAP410, CFAP418, CFAP53,
CFAP57, CFAP68, CFAP96, CFDP1, CFL1, CGAS, CGGBP1, CHAC1, CHAC2, CHAF1A, CHAF1B, CHAMP1, CHCHD1, CHCHD2, CHCHD3, CHCHD4, CHCHD5, CHCHD6, CHCHD7, CHD1, CHD1L, CHD2, CHD4, CHD6, CHD7,
CHEK1, CHEK2, CHERP, CHFR, CHID1, CHIT1, CHKA, CHKB, CHLSN, CHM, CHMP1A, CHMP1B, CHMP2A, CHMP2B, CHMP3, CHMP4B, CHMP5, CHMP6, CHMP7, CHORDC1, CHP1, CHPF, CHPF2, CHRAC1, CHRM4,
CHST14, CHST3, CHSY1, CHTF18, CHTF8, CHTOP, CHUK, CHURC1, CHURC1-FNTB, CIAO1, CIAO2A, CIAO2B, CIAO3, CIAPIN1, CIBAR1, CIC, CILK1, CINP, CIP2A, CIPC, CIRBP, CIRBP-AS1, CIRSR, CISD1, CISD2,
CISD3, CISH, CIT, CITED2, CIZ1, CKAP2, CKAP2L, CKAP4, CKLF, CKS1B, CKS2, CLASP1, CLASP2, CLASRP, CLCC1, CLCN2, CLCN3, CLCN4, CLCN6, CLCN7, CLDN12, CLDN25, CLDN4, CLDN6, CLDND1,
CLEC16A, CLEC2D, CLHC1, CLIC1, CLIC4, CLIC5, CLIC6, CLINT1, CLIP1, CLK1, CLK2, CLK3, CLK4, CLN3, CLN5, CLN6, CLNS1A, CLOCK, CLP1, CLPB, CLPP, CLPTM1, CLPTM1L, CLPX, CLSPN,
CLTA, CLTC, CLUH, CMAS, CMC1, CMC2, CMC4, CMIP, CMPK1, CMSS1, CMTM3, CMTM6, CMTM7, CMTR1, CNBD2, CNBP, CNDP2, CNEP1R1, CNIH1, CNIH4, CNNM2, CNNM3, CNNM4, CNOT1, CNOT10,
CNOT11, CNOT2, CNOT3, CNOT4, CNOT6, CNOT8, CNOT9, CNPPD1, CNPY2, CNPY3, CNPY4, CNR2, CNST, CNTD1, CNTNAP1, CNTROB, COA3, COA4, COA5, COA6, COA8, COASY, COG1, COG2, COG3,
COG4, COG5, COG6, COG7, COG8, COIL, COL4A5, COL4A6, COLGALT1, COMMD1, COMMD2, COMMD3, COMMD5, COMMD6, COMMD7, COMMD9, COMT, COP1, COPA, COPB1, COPB2, COPE, COPG1, COPG2, COPS2,
COPS3, COPS4, COPS5, COPS6, COPS7A, COPS7B, COPS8, COPS9, COPZ1, COQ10A, COQ10B, COQ2, COQ4, COQ5, COQ6, COQ7, COQ8A, COQ9, CORO1A, CORO1C, CORO6, CORO7, COX10, COX14, COX16,
COX17, COX18, COX19, COX20, COX4I1, COX5A, COX5B, COX6A1, COX6A2, COX6C, COX7A2, COX7A2L, COX7B, COX7C, COX8A, COXFA4, CPAP, CPE, CPEB3, CPEB4, CPLANE1, CPNE1, CPOX, CPPED1, CPQ,
CPSF1, CPSF2, CPSF3, CPSF4, CPSF6, CPSF7, CPT1C, CR1L, CRADD, CRAMP1, CRAT, CRBN, CRCP, CREB1, CREB3, CREBBP, CREBL2, CREBRF, CREBZF, CRELD1, CRELD2, CRIM1, CRIP1, CRIPT, CRK,
CRKL, CRLF2, CRLF3, CRLS1, CRNKL1, CROCC, CRPPA, CRTAP, CRTC1, CRTC2, CRY1, CRY2, CRYBG1, CRYZ, CRYZL1, CS, CSDE1, CSE1L, CSF2RB, CSGALNACT1, CSGALNACT2, CSK, CSKMT, CSNK1A1, CSNK1D,
CSNK1E, CSNK1G1, CSNK1G2, CSNK1G3, CSNK2A1, CSNK2A2, CSNK2B, CSPP1, CSRNP1, CSRNP2, CSRP1, CST3, CSTB, CSTF1, CSTF2, CSTF2T, CSTF3, CSTPP1, CTBP1, CTBS, CTC1, CTCF, CTDNEP1, CTDP1, CTDSP1,
CTDSP2, CTDSPL2, CTF1, CTH, CTNNA1, CTNNA3, CTNNAL1, CTNNB1, CTNNBL1, CTNND1, CTNS, CTPS1, CTR9, CTSH, CTU1, CTU2, CTXN3, CUEDC2, CUL1, CUL2, CUL3, CUL4A, CUL5, CUL7, CUTA,
CUX1, CWC15, CWC22, CWC25, CWC27, CWF19L2, CXCR1, CXCR4, CXCR5, CXorf38, CXXC1, CYB561, CYB561A3, CYB561D1, CYB561D2, CYB5B, CYB5D1, CYB5D2, CYB5R3, CYBA, CYC1, CYCS, CYFIP2, CYLD, CYP1A1,
CYP1B1, CYP20A1, CYP39A1, CYP4F22, CYP4F3, CYP51A1, CYREN, CYSRT1, CYTH1, CYTH2, CYTH4, CZIB, D2HGDH, DAAM1, DAD1, DAG1, DAGLB, DALRD3, DANCR, DAND5, DAP3, DAPK3, DAPP1, DARS1, DARS2,
DAXX, DAZAP1, DAZAP2, DBF4, DBI, DBP, DBR1, DBT, DCAF1, DCAF10, DCAF11, DCAF12, DCAF13, DCAF15, DCAF16, DCAF17, DCAF4, DCAF5, DCAF6, DCAF7, DCAF8, DCAKD, DCBLD2, DCK, DCLRE1A,
DCLRE1B, DCLRE1C, DCP1A, DCP1B, DCP2, DCPH1, DCPS, DCTN1, DCTN2, DCTN3, DCTN5, DCTPP1, DCUN1D1, DCUN1D2, DCUN1D3, DCUN1D5, DDA1, DDAH2, DDB1, DDB2, DDHD1, DDHD2, DDI2, DDIAS, DDIT3,
DDIT4, DDIT4L, DDN, DDOST, DDRGK1, DDT, DDX1, DDX10, DDX11, DDX17, DDX18, DDX19A, DDX19B, DDX20, DDX21, DDX23, DDX24, DDX25, DDX27, DDX28, DDX31, DDX39A, DDX39B, DDX3X, DDX41,
DDX42, DDX46, DDX47, DDX49, DDX5, DDX50, DDX51, DDX52, DDX54, DDX55, DDX56, DDX59, DDX6, DECR2, DEDD, DEDD2, DEF6, DEF8, DEGS1, DEK, DELE1, DENND1A, DENND1B, DENND1C, DENND2B,
DENND4A, DENND4B, DENND6B, DEPDC5, DEPTOR, DERA, DERL1, DERL2, DERL3, DESI1, DESI2, DET1, DEXI, DFFA, DFFB, DGAT1, DGCR2, DGCR8, DGKA, DGKE, DGKG, DGKZ, DGLUCY, DGUOK, DHCR24,
DHDDS, DHDH, DHFR, DHODH, DHPS, DHRS1, DHRS11, DHRS13, DHRS3, DHRS4, DHRS7B, DHX15, DHX16, DHX29, DHX30, DHX32, DHX33, DHX34, DHX35, DHX36, DHX37, DHX38, DHX40, DHX57, DHX8,
DHX9, DIABLO, DIAPH1, DIAPH3, DICER1, DIDO1, DIMT1, DIP2B, DIPK1A, DIPK2A, DIS3, DIS3L, DIS3L2, DLAT, DLD, DLEU1, DLEU2, DLG1, DLGAP5, DLST, DMAC1, DMAC2L, DMAP1, DMC1, DMTF1,
DMXL1, DNA2, DNAAF10, DNAAF19, DNAAF2, DNAAF4, DNAAF5, DNAH1, DNAI1, DNAI4, DNAI7, DNAJA1, DNAJA2, DNAJA3, DNAJA4, DNAJB1, DNAJB11, DNAJB12, DNAJB13, DNAJB14, DNAJB4, DNAJB6, DNAJB9, DNAJC1, DNAJC10,
DNAJC11, DNAJC12, DNAJC13, DNAJC14, DNAJC16, DNAJC17, DNAJC18, DNAJC19, DNAJC2, DNAJC21, DNAJC24, DNAJC25, DNAJC27, DNAJC27-AS1, DNAJC28, DNAJC3, DNAJC30, DNAJC4, DNAJC5, DNAJC7, DNAJC8, DNAJC9, DNAL4, DNALI1, DNASE1L1,
DNASE2, DNLZ, DNM1, DNM1L, DNM2, DNMBP, DNMT1, DNMT3B, DNPEP, DNTTIP1, DNTTIP2, DOCK2, DOCK4, DOCK8, DOCK9, DOHH, DOK1, DOK3, DOLK, DOLPP1, DONSON, DOP1A, DOT1L, DPAGT1, DPCD,
DPF1, DPH1, DPH2, DPH3, DPH5, DPH6, DPH7, DPM1, DPM2, DPM3, DPP8, DPP9, DPY19L1, DPY19L3, DPY19L4, DPYSL2, DPYSL5, DR1, DRAM2, DRAP1, DRC3, DRC7, DRC8, DRC9, DRG1,
DRG2, DROSHA, DSCAM, DSCC1, DSN1, DSTYK, DTD1, DTL, DTNBP1, DTWD1, DTWD2, DTX2, DTX3L, DTYMK, DUS1L, DUS2, DUS3L, DUS4L, DUSP1, DUSP11, DUSP12, DUSP13B, DUSP16, DUSP18, DUSP19,
DUSP2, DUSP22, DUSP23, DUSP28, DUSP4, DUSP5, DUSP6, DUSP7, DUT, DVL2, DVL3, DXO, DYM, DYNC1H1, DYNC1I2, DYNC1LI1, DYNC1LI2, DYNC2I2, DYNC2LI1, DYNLL1, DYNLRB1, DYNLT2, DYNLT2B, DYNLT4, DYRK1A,
DYRK2, DZANK1, DZIP3, E2F1, E2F2, E2F3, E2F4, E2F5, E2F7, E2F8, E4F1, EAF1, EAF2, EAPP, EARS2, EBAG9, EBF1, EBI3, EBNA1BP2, EBP, ECD, ECE2, ECH1, ECHDC1, ECHDC3,
ECI1, ECPAS, ECSIT, ECT2, EDC3, EDC4, EDEM2, EDEM3, EDF1, EDRF1, EEA1, EED, EEF1A1, EEF1AKMT2, EEF1AKMT3, EEF1B2, EEF1D, EEF1E1, EEF1G, EEF2, EEF2K, EEF2KMT, EEFSEC, EFCAB11, EFCAB14,
EFCAB3, EFCAB7, EFHD2, EFL1, EFNA2, EFR3A, EFR3B, EFTUD2, EGLN1, EGLN2, EGR1, EGR2, EGR3, EHBP1, EHBP1L1, EHD1, EHD2, EHD3, EHHADH, EHMT1, EHMT2, EID2B, EIF1, EIF1AD, EIF1AX,
EIF1B, EIF2A, EIF2AK1, EIF2AK2, EIF2AK3, EIF2AK4, EIF2B1, EIF2B2, EIF2B3, EIF2B4, EIF2B5, EIF2D, EIF2S1, EIF2S2, EIF2S3, EIF3A, EIF3B, EIF3C, EIF3D, EIF3E, EIF3F, EIF3G, EIF3H, EIF3I, EIF3J,
EIF3K, EIF3L, EIF3M, EIF4A1, EIF4A2, EIF4A3, EIF4B, EIF4E, EIF4E2, EIF4EBP1, EIF4EBP2, EIF4ENIF1, EIF4G1, EIF4G2, EIF4G3, EIF4H, EIF5, EIF5A, EIF5B, EIF6, EIPR1, ELAC1, ELAC2, ELAVL1, ELAVL2,
ELF1, ELK3, ELK4, ELL, ELL3, ELMO2, ELMOD3, ELOA, ELOB, ELOC, ELOVL1, ELOVL5, ELOVL7, ELP1, ELP2, ELP3, ELP4, ELP5, ELP6, EMC1, EMC10, EMC3, EMC4, EMC6, EMC7,
EMC8, EMD, EME1, EME2, EMG1, EMID1, EML3, EML4, EML6, EMSY, ENC1, ENDOG, ENDOV, ENKD1, ENO1, ENO1-AS1, ENO2, ENO4, ENOPH1, ENOX2, ENPP4, ENSA, ENTPD1, ENTR1, ENY2,
EOGT, EP300, EP400, EPB41, EPB41L4A-AS1, EPB41L5, EPC1, EPCIP-AS1, EPG5, EPM2AIP1, EPN1, EPRS1, EPS15, EPS15L1, ERAL1, ERAP1, ERBIN, ERC1, ERCC1, ERCC3, ERCC4, ERCC5, ERCC6L, ERCC6L2, ERCC6L2-AS1,
ERCC8, ERF, ERG28, ERGIC1, ERGIC2, ERH, ERI1, ERI2, ERI3, ERLEC1, ERLIN1, ERLIN2, ERMARD, ERO1B, ERP29, ERP44, ERRFI1, ESCO1, ESCO2, ESF1, ESPL1, ESR2, ESRRA, ESS2, ESYT1,
ESYT2, ETAA1, ETF1, ETFA, ETFB, ETFDH, ETFRF1, ETNK1, ETNPPL, ETS1, ETS2, ETV1, ETV3, ETV5, EVI5L, EWSR1, EXD1, EXD2, EXO1, EXOC1, EXOC2, EXOC3, EXOC3L1, EXOC4, EXOC5,
EXOC6B, EXOC7, EXOC8, EXOSC1, EXOSC10, EXOSC2, EXOSC3, EXOSC4, EXOSC5, EXOSC6, EXOSC7, EXOSC8, EXOSC9, EXT1, EXTL2, EXTL3, EYA3, EZH2, EZR, FAAP100, FAAP20, FAAP24, FADD, FADS1, FADS6,
FAF1, FAF2, FAHD1, FAHD2A, FAIM, FAM110A, FAM111A, FAM114A2, FAM117A, FAM117B, FAM120A, FAM120AOS, FAM120B, FAM120C, FAM124B, FAM133B, FAM13B, FAM149B1, FAM156A, FAM161B, FAM162A, FAM167B, FAM168A, FAM168B, FAM174A,
FAM174C, FAM185A, FAM193A, FAM193B, FAM199X, FAM204A, FAM20B, FAM216A, FAM219A, FAM219B, FAM220A, FAM222A, FAM222B, FAM227B, FAM229B, FAM3A, FAM3C, FAM43A, FAM53A, FAM53C, FAM76A, FAM76B, FAM78A, FAM89B, FAM8A1,
FAM91A1, FANCA, FANCB, FANCC, FANCD2, FANCE, FANCF, FANCG, FANCI, FANCL, FANCM, FANK1, FAR1, FARP1, FARS2, FARSA, FARSB, FAS, FASN, FASTK, FASTKD1, FASTKD2, FASTKD3, FASTKD4, FASTKD5,
FAU, FBF1, FBH1, FBL, FBRSL1, FBXL12, FBXL13, FBXL14, FBXL15, FBXL17, FBXL18, FBXL19, FBXL20, FBXL22, FBXL3, FBXL4, FBXL5, FBXL6, FBXL9P, FBXO10, FBXO11, FBXO22, FBXO24, FBXO25, FBXO28,
FBXO30, FBXO31, FBXO33, FBXO34, FBXO36, FBXO38, FBXO4, FBXO42, FBXO45, FBXO46, FBXO47, FBXO48, FBXO5, FBXO6, FBXO7, FBXO8, FBXO9, FBXW11, FBXW2, FBXW4, FBXW5, FBXW7, FBXW8, FBXW9, FCF1,
FCHO1, FCHSD1, FCHSD2, FCSK, FDFT1, FDPS, FDX1, FDX2, FDXACB1, FDXR, FECH, FEM1A, FEM1B, FEM1C, FEN1, FERMT3, FERRY3, FGD2, FGD3, FGD6, FGF21, FGF9, FGFR1OP2, FGGY, FHIP2B,
FHIT, FHL3, FIBP, FICD, FIG4, FIGNL1, FIP1L1, FIRRM, FIS1, FITM2, FIZ1, FKBP15, FKBP1A, FKBP1B, FKBP2, FKBP3, FKBP4, FKBP5, FKBP7, FKBP8, FKBPL, FKRP, FKTN, FLAD1, FLCN,
FLI1, FLII, FLJ13224, FLJ37035, FLJ42351, FLNB, FLOT1, FLVCR1, FLYWCH1, FMC1, FMNL3, FMR1, FNBP1, FNBP4, FNDC1, FNDC3A, FNDC3B, FNDC8, FNIP1, FNTA, FNTB, FOS, FOSB, FOSL1, FOXA3,
FOXD2, FOXH1, FOXJ2, FOXJ3, FOXK1, FOXM1, FOXN2, FOXO1, FOXO3, FOXO4, FOXP4, FOXRED1, FPGS, FPGT, FRA10AC1, FRG1, FRMD8, FRS2, FRS3, FRYL, FSAF1, FSCN1, FSD1, FSIP1, FTH1,
FTO, FTSJ1, FTSJ3, FUBP1, FUBP3, FUCA1, FUNDC1, FUNDC2, FUS, FUT1, FUT8, FUZ, FXN, FXR1, FXR2, FYCO1, FYN, FYRD1, FYTTD1, FZD5, FZD7, FZR1, G2E3, G3BP1, G3BP2,
G6PC3, G6PD, GAA, GABARAP, GABBR1, GABPA, GABPB1, GABPB1-IT1, GABPB2, GADD45A, GADD45B, GADD45G, GADD45GIP1, GAK, GALC, GALE, GALK2, GALNT1, GALNT10, GALNT2, GALNT4, GALNT6, GALNT7, GALT, GAMT,
GAN, GANAB, GANC, GAPDH, GAPVD1, GAR1, GARIN5A, GARS1, GART, GAS5, GATAD1, GATAD2A, GATAD2B, GATB, GATC, GATD1, GBA1, GBA1LP, GBA2, GBE1, GBF1, GCC1, GCC2, GCDH, GCFC2,
GCLC, GCN1, GCSAM, GCSH, GDAP1, GDAP2, GDE1, GDF15, GDI1, GDI2, GDPD5, GEMIN2, GEMIN4, GEMIN5, GEMIN6, GEMIN7, GEMIN8, GEN1, GET1, GET3, GET4, GFER, GFI1B, GFM1, GFM2,
GFPT1, GFUS, GGA1, GGA2, GGA3, GGACT, GGCT, GGCX, GGH, GGN, GGNBP1, GGNBP2, GGPS1, GGT7, GHDC, GHITM, GID4, GIGYF2, GIMAP1, GIMAP5, GIN1, GINS1, GINS2, GINS3, GINS4,
GIPC1, GIT1, GIT2, GK5, GKAP1, GLB1, GLB1L, GLCCI1, GLE1, GLG1, GLIPR1, GLIPR2, GLMN, GLO1, GLOD4, GLRX3, GLRX5, GLS, GLS2, GLT8D1, GLTP, GLUD1, GLUL, GLYR1, GMCL1,
GMDS, GMEB1, GMFB, GMFG, GMNN, GMPPA, GMPPB, GMPR2, GMPS, GNA11, GNA13, GNAI2, GNAI3, GNAQ, GNAS-AS1, GNAT1, GNB1, GNB1L, GNB2, GNG2, GNG3, GNG5, GNGT2, GNL1, GNL2,
GNL3, GNPAT, GNPDA1, GNPDA2, GNPNAT1, GNPTAB, GNPTG, GNRHR2, GOLGA1, GOLGA2, GOLGA3, GOLGA4, GOLGA5, GOLGA7, GOLGB1, GOLM2, GOLPH3, GOLPH3L, GOLT1B, GON7, GOPC, GORAB, GORASP2, GOSR1, GOSR2,
GOT1, GOT2, GPAA1, GPALPP1, GPAM, GPANK1, GPAT4, GPATCH1, GPATCH11, GPATCH2, GPATCH2L, GPATCH3, GPATCH4, GPATCH8, GPBAR1, GPBP1, GPBP1L1, GPC1, GPCPD1, GPD1L, GPHN, GPI, GPKOW, GPN2, GPN3,
GPR107, GPR108, GPR137C, GPR15, GPR155, GPR157, GPR18, GPR180, GPR183, GPR19, GPR55, GPR65, GPRASP1, GPRASP3, GPRC5A, GPS1, GPS2, GPSM3, GPT2, GPX1, GPX4, GRAMD1A, GRAMD2B, GRAP, GRB2,
GRIPAP1, GRK4, GRK5, GRK6, GRM6, GRM8, GRPEL1, GRPEL2, GRSF1, GRWD1, GSDMD, GSK3A, GSK3B, GSKIP, GSN, GSPT1, GSS, GSTCD, GSTM4, GSTO2, GSTP1, GSTT2, GSTZ1, GTF2A1, GTF2A2,
GTF2B, GTF2E1, GTF2E2, GTF2F1, GTF2F2, GTF2H1, GTF2H2, GTF2H3, GTF2H4, GTF2H5, GTF2I, GTF2IRD1, GTF2IRD2, GTF3A, GTF3C1, GTF3C2, GTF3C3, GTF3C4, GTF3C5, GTF3C6, GTPBP2, GTPBP3, GTPBP4, GTPBP6, GTPBP8,
GTSE1, GUCD1, GUF1, GUK1, GUSB, GXYLT1, GYPC, GYS1, GZF1, H1-0, H1-10, H1-10-AS1, H1-2, H1-3, H1-4, H1-5, H1-8, H2AC11, H2AC12, H2AC13, H2AC14, H2AC15, H2AC16, H2AC17, H2AC20,
H2AC21, H2AC25, H2AC4, H2AC6, H2AC7, H2AC8, H2AJ, H2AX, H2AZ1, H2AZ2, H2BC10, H2BC11, H2BC12, H2BC13, H2BC14, H2BC15, H2BC17, H2BC21, H2BC26, H2BC3, H2BC4, H2BC5, H2BC7, H2BC8, H2BC9,
H3-3A, H3-3B, H3C1, H3C10, H3C11, H3C12, H3C2, H3C3, H3C4, H3C7, H3C8, H3P6, H4C1, H4C11, H4C12, H4C13, H4C14, H4C16, H4C2, H4C3, H4C4, H4C5, H4C6, H4C8, H4C9

Set: KAT2A
K(lysine) acetyltransferase 2A. KAT2A, or GCN5, is a histone acetyltransferase (HAT) that functions primarily as a transcriptional activator. It also functions as a repressor of NF-kappa-B (see MIM 164011) by promoting ubiquitination of the NF-kappa-B subunit RELA (MIM 164014) in a HAT-independent manner (Mao et al., 2009 [PubMed 19339690]).[supplied by OMIM, Sep 2009] (NCBI Entrez Gene Database, 2648)
Link: http://www.ncbi.nlm.nih.gov/gene/2648
